Relations of Homo sapiens CMTM5 in MSigDB transcription factor motif sets, through Pathway Commons

CMTM5 has its expression controlled by LEF1; PAX5; REPIN1; TFAP4.